BBS5-related ciliopathy
Homo sapiens, GenCC gene-disease validity submissions

Identifier: MONDO:1040047

Genes (1):
- BBS5 (Bardet-Biedl syndrome 5): definitive (autosomal recessive, ClinGen) PMID:15137946 PMID:16877420
